ABpraappa
Caenorhabditis elegans, Alliance of Genome Resources curated wild-type expression

embryonic cell

Identifier: WBbt:0006035
Parent terms: is a embryonic cell

Genes expressed here (5):
- egl-18 (Putative transcription factor egl-18): (Nematoda Life Stage, in situ reporter) PMID:11532911
- elt-6 (Transcription factor elt-6): (Nematoda Life Stage, in situ reporter) PMID:11532911
- hlh-2 (Helix-loop-helix protein hlh-2): (Nematoda Life Stage, immunohistochemistry) PMID:9187144
- pes-1 (Forkhead box protein pes-1): (Nematoda Life Stage, in situ reporter) PMID:8162851
- ten-1 (EGF-like domain-containing protein;Teneurin-1;Tox-GHH domain-containing protein): (Nematoda Life Stage, in situ reporter) PMID:15936327
